immunodeficiency 112
Mus musculus, Alliance of Genome Resources disease annotations

A T cell, B cell, and NK cell deficiency that is characterized by variable manifestations beginning in early childhood and that has material basis in homozygous mutation in the MAP3K14 gene on chromosome 17q21.

Identifier: DOID:0061079
Synonyms: IMD112
Parent terms: is a autosomal recessive disease; is a T cell, B cell, and NK cell deficiency
Evidence codes: IEA electronic annotation

Associated genes (1):
- Map3k14 (mitogen-activated protein kinase kinase kinase 14): implicated via orthology, IEA based on MAP3K14 (Hsa)
